# PMC7608146 F8

Organism: Homo sapiens
Source: Enrichr library PFOCR Pathways 2023
Set type: genes read from a pathway figure of a published paper
Resource: https://pfocr.wikipathways.org/

Genes (9):
ALOX12, EGFR, FOS, LOXL2, WLS, WNT7B, WNT9A, ZEB1, ZEB2

Study: PMC7608146
